Organism: Homo sapiens
Source: TFLink, small- and large-scale evidence (part 1 of 4)

Targets (12020):
RRS1, IMP4, SNX8, PRKACA, SHISAL2B, CEMIP, HBA1, SEC31A, VWA2, MAGIX, GLTP, TRMT61B, CLBA1, TBX4, PKN1, DNAJA3, RALGPS2, TMT1B, CTU2, ULK4, PAOX, FAT4, IKZF2, SAP30BP, PPP1R3G,
SDHAF4, SSBP3, TMEM42, TRAJ10, AMACR, THOC7, JPT1, PRSS22, TINF2, KHK, PCNX3, LRRC8D, TICAM1, LRRC56, LAT2, POLK, UBXN8, CPB2, BRD3, FLNC, SRGAP1, SPN, NIM1K, S100A16, CTXN2,
SERPINF1, RPL34, HIRIP3, ALG11, SNRPD2, HSPD1, CLDN1, MPC1, PAF1, PARVB, SF3B1, KCNK13, IPO9, NOC4L, DNASE1L1, AP3S1, GDNF, SIRT4, SKP1, SURF2, RASSF8, BCAS3, EIF4ENIF1, EHMT1, SNUPN,
SHOC2, KIAA1958, EFCAB14, SLC34A3, POLR3C, MOB3B, SUPT6H, APBB1IP, PPP2R3C, ARFGAP2, CAMKK1, NATD1, APOL4, FAM222B, ZNF785, CNBD2, CAPN7, TAF1, COQ8B, ADCY6, GYG2, HTATSF1, NOP2, SNTB2, ZFYVE26,
TCEANC, NCOA1, KLHL20, PCBP1, DNAAF8, GSE1, CLIC3, DHPS, SIN3A, RAD18, KIF3B, NCAPD2, TELO2, SCAF8, MARCKS, NAA50, BRWD1, GTF2IRD1, SLC35H1, TMEM70, PGCKA1, ARL13B, RNF138, GFPT1, ZNF599,
WDR62, ITPRIPL2, EGLN3, JAG1, PHF7, DDB1, TM9SF3, GLOD4, F12, ASF1B, ABCG1, CACUL1, NICOL1, IZUMO4, MAGOHB, DNAJC30, KCNAB2, PLEKHA7, CCT4, MTRFR, LSR, ENPP3, ARF6, IL4R, NAPG,
ATP8B4, BNIP1, WDR31, UBE2G1, CYP24A1, C17orf58, USP2, TNFRSF1A, NEFL, C3, KCND2, PATL1, BIVM, JAK1, ZFAND3, BARD1, FANCC, DNAH7, ANKRD13D, ZNF486, ZNF671, KIF1B, THNSL1, KGD4, TMEM250,
SECTM1, SLC9A5, ABHD3, ADPRS, FOXRED2, RIMOC1, FAM193A, RRP8, PDE6D, SCARA5, MAP1LC3B, UBE2F, CRELD1, HPS4, ADI1, ATG2A, TAFA2, MLF2, PIGU, TSC22D1, ANG, MZB1, MARK4, MCCC2, SLC4A2,
CARD8, RAC3, ENOSF1, MRPL46, MGST2, SULF2, TF, CORO2B, SDF2L1, CYP39A1, SLC26A1, HEXB, STK36, HSF4, MAP2K6, DDR2, GRIK5, BRF1, ZC3H8, ICMT, EIF3A, UQCRH, CNTNAP1, RPS24, ITFG1,
LRRC46, AP1AR, THSD4, CWC22, NDUFS8, SCN4A, LEPR, NET1, EIF5, DRC4, NDST2, MALT1, MBLAC1, ABITRAM, ZNF670, GNPTG, ISM2, CEACAM1, APRT, DAXX, ANKRD37, ARVCF, STC2, SMC1B, WAC,
RBM14, ACACB, CDK5R1, MINDY2, SLC75A1, TMEM9B, PYGL, BMAL2, SLC44A3, CHD1, DHX40, ZNF432, EIF3F, IRF2BP2, GPR68, PRSS27, KCNH4, RPL22, DENND3, COL27A1, MYCBP2, HNRNPL, CEP104, TBC1D22B, EIF1B,
SPEN, ASPHD1, PSMD13, ORC3, POLQ, PURA, DEFB1, ADCK5, POLE2, BTF3, GDE1, BBIP1, TMEM187, TEX48, GLI4, SOX7, PYGO2, CYP1A1, TPK1, UROS, NDUFC1, WDR77, KTI12, MFN2, DDX17,
CRTC3, ZNF559, TMEM38A, WDR83, CLDND2, MGME1, DDX41, SLC13A3, JMY, TNFRSF10A, ZNF321P, NBAS, MOSPD3, MYCBP, GET3, VPS33B, PUS3, LMAN2, OTUD6B, RHPN1, EXOC3, GTSE1, DMAC2L, UTP6, CITED1,
SMARCD2, POLDIP3, ALKBH7, AGPS, PHF21A, ZNF700, ABTB2, NUS1, DCLRE1C, GNA13, GDF9, NEDD8, SQLE, SNTA1, ATP5F1D, NUP43, ZFP69, RNF214, ADAT1, CZIB, HSPA4L, TMBIM4, TENT5C, PLBD1, COX20,
ALPL, TRMT61A, CYREN, GRK6, SIAE, TNK1, MYL6, RHOC, RNASEL, DUSP5, HUNK, SMPD4, PSMG2, FAHD2A, MAFA, MDK, SACK1E, ZNF575, PIK3R1, TUBB2A, RAB14, AKAP12, NSMAF, CAPN5, PADI4,
HAP1, TICRR, PLA2G4D, GALNT2, POR, COMMD2, ATP2C1, MZT2B, ITSN2, PXMP2, RTN4, PPP1R14B, NRIP1, PIGQ, SF3A3, N4BP2, GSK3B, HS3ST3B1, SKA2, MAEA, BAZ1A, NARF, WRN, ANXA3, ACP3,
LYL1, MOV10, PLEC, PIP4P2, TTPAL, GRSF1, ZNF592, KHNYN, PALLD, CHCT1, ZC3HAV1L, MGST3, PTGES3L, SUCLG2, SERPINI1, GPR155, PLEKHJ1, BET1L, CYSRT1, DICER1, FUT9, DNAH1, EIF4G2, CEP95, ZFPM1,
SNAI3, STX12, FAM174C, SLC8B1, UBE2V1, MGAT1, MC1R, PPP1R10, TUFT1, PRPF40B, PNMA1, TSLIG3B, PMS1, PMFBP1, ROM1, CFAP45, COCH, PARP12, MBD3, BTBD10, HPCAL1, TEX261, CFAP97, SLC27A4, RWDD1,
CPEB2, SENP3-EIF4A1, DNAJA1, GOLPH3L, IRGQ, VWA5B2, SLC25A53, DEDD, DDX21, SSBP4, SORBS1, C17orf100, PTPN1, RBAK-RBAKDN, ARAP3, MAP3K6, MAP2K1, FBN1, ATP6V1B2, CHSY1, RABL2B, PDS5A, METTL9, ZNF536, RAB22A,
RGCC, SLAMF1, UBXN4, VPS33A, IRF1, PHLDA1, IFITM3, PPP1R12B, ZNF616, MANEAL, F2RL1, PDIA4, ZNF597, IL27RA, SRP19, EXOC6, NFIL3, EXOC3L4, ID4, ARHGAP10, LYSMD2, THADA, ACADM, DLX2, ZDHHC21,
LRRC4, TNKS2, USP45, LURAP1L, ZSWIM1, MZT1, TULP4, TBXAS1, MT1E, RORC, ACER3, PDZK1, PMM2, CRAT, CCHCR1, PRR13, CLCN6, ERCC1, ZNF518A, LNPEP, TYSND1, MAG, DSCR8, GNG10, VWA5A,
GRAMD4, RAPGEF2, MAD2L1BP, RNF7, PIK3AP1, DPY19L4, PUSL1, DDAH2, RRBP1, RGS6, DHX58, NELFA, PDLIM4, MYO10, CREBZF, S100PBP, OSMR, DOK1, TAP1, USP27X, EML3, ANKRD24, COL4A2, BSCL2, BLOC1S1,
PRAME, GLMN, SLC39A4, BAG3, LIN7B, RGMB, CASP7, DMRTA2, DYNLT1, FAABTP, NANOS1, TSR1, SHLD3, MIP, PRP4K, MINDY1, IRS2, SRGAP2C, HAUS1, NUBP1, IFT80, PLA2G4F, TSPYL6, SDCCAG8, HERC4,
CYP27A1, G3BP1, APOBEC3C, ARPP19, RPUSD3, COL4A5, MTNAP1, KIAA1143, ATG16L2, PWP1, PAX6, USP48, STAT5A, ATXN1, NEK3, MEIOB, LNX1, SUPT20H, USP16, SLFN13, SMIM30, C9orf85, RABGGTB, DYNLL2, MIPEP,
ZNF555, YES1, RAB1A, JARID2, KPNA5, SLC43A1, PKD1L2, ANAPC1, FUCA1, PPM1B, RASAL1, NUP37, SLC4A7, MLXIPL, GPR107, WASHC5, SF3B6, FOXC1, TIMM17A, UBE4B, ABLIM1, PCDH1, GPR39, MFHAS1, PPP1R15B,
FUNDC1, RBM11, WHR1, ACYP1, PLCG1, IRAK1, LIM2, CPEB1, RAB11FIP4, TMEM14C, KLHDC7A, CPAP, TDRD3, DBNDD1, SH3BP5L, SLC71A2, ASRGL1, MN1, CCN1, MTX2, ECM1, ZBTB43, KATNAL2, KBTBD8, C2CD2L,
KLHL23, ARHGEF1, PTPN13, SHARPIN, ZNF689, NBEAL2, IGFL4, ELAVL3, EME2, TECPR1, MMRN2, DYNC1LI2, LYRM1, SACK1G, CHAC1, RFC2, PPP1R15A, EXOC7, IMPDH1, SEMA3G, SNRNP70, GGACT, PACSIN3, EFL1, MSH6,
TEN1, STK33, ZNF143, LMO4, USP11, PLD1, FOXD3, ZBTB37, WNK1, CCDC83, PDZD8, RALA, MEA1, PDCD10, EFNA1, ZNF670-ZNF695, MARCHF7, PIP5KL1, ANK2, SIX4, PLAUR, CSRNP2, SPIRE1, TRPT1, DYRK2,
CPLX1, SMARCD1, UBE2R2, TANGO6, CTPS2, POGZ, ZNF580, AP3B1, AAMDC, DAO, LHPP, CAMTA2, ELOVL5, PLXDC1, LPAR2, NPHP4, IFI35, EEF1E1, TUBGCP3, VAV1, MED26, HS2ST1, HCCS, RPAP3, RPL27A,
HAUS2, TIMM23B, SMIM10L1, BRSK1, ZNF564, CLPTM1L, KIF11, C11orf24, MME, CCDC7, C3orf38, TSTD2, WDR24, NFRKB, CABIN1, RANBP3, VSNL1, HBS1L, CCDC51, JMJD8, GGT7, SHQ1, HAPSTR1, PER3, GPX8,
KLF16, STOM, HAND1, DNAJC6, C6orf132, FZD2, ANAPC5, CFAP52, CAMTA1, ADAR, COQ7, RPL4, ZNF438, SVIP, MTRR, CYB5R3, ARF1, TAF10, LIN52, TRAPPC12, ZNF579, RNF181, CERS4, ATP6AP1L, CBY2,
FAM76A, TMEM208, SZT2, MTHFR, GSTZ1, CDC25A, ZW10, TARS3, PDE12, STXBP4, HDHD3, NDOR1, MGAT4B, HLA-DMA, ZBTB22, ORAI2, MIER3, SDHA, LPIN2, LIMD2, BAP1, PRIM2, C8G, CC2D1B, FAM43B,
SKIC3, ATRAID, ZNF224, SF3B4, DRD1, ACTN2, PPIL6, SRRD, MRPL4, MRPL27, KCNC3, EMG1, GABPB1, UACA, SH3RF2, CTC1, OIP5, MRPL49, ZNF41, ALDH16A1, TRAM1, PAFAH2, IL12RB1, MMADHC, MAP3K13,
PSMD14, CHRNA5, FAM227B, CPE, GPC6, CEP152, PCDHGB3, CHMP4A, PNPLA7, GLA, CCDC57, MAPK8, PER1, DSTN, CAMKK2, STEAP3, MAJIN, MTRF1L, RUNX2, CREB3L4, PHKA1, POFUT1, ATP6V1G1, VPS37B, ZKSCAN8,
RUSC1, MRPS11, RBMX, SAXO2, G3BP2, LRRC8B, GSTO1, BLTP3A, MBNL1, ASAP2, LBX1, POP1, CORO1A, RAB10, ZNF782, ARHGAP19, BIN1, DNM1L, TRIM4, FLOT2, DSEL, PHF23, ZNF175, ISCA2, PARN,
TXNDC12, ACAT1, ZBTB20, EIF2B1, RCBTB2, RSRC2, PRKAG1, WDFY4, PRICKLE4, SLPI, VARS1, EFHD1, GABARAPL2, LY86, CR2, PDCD6, ZNF354B, WASHC3, PPP5C, SMPDL3A, MED6, RGS16, TRAPPC2L, MIS18BP1, HACD2,
XPO6, CRELD2, ASAH1, VPS13B, TMEM135, MRPL2, PDHB, TBC1D16, PTGFR, H1-1, RGS20, DAB2, GINS4, VIRMA, RASIP1, KCTD7, ATP1B1, BCAR3, SNX20, POU2F3, RBSN, DCLRE1A, RTL5, TAB2, RBBP6,
CIMAP1C, KLHL17, TPD52L2, GOLGA3, ENSA, COXFA4L3, IFTAP, RFX1, MRPS30, EGLN1, BAP18, CNTLN, MRPS18B, UBE2G2, UGT2B10, ARL3, FAM81A, CYP2E1, CPS1, WDFY3, CISD3, FUT5, CYB561D1, SLC35D1, CORO7,
NDUFS4, ASNS, ZNF845, GNA14, NDUFB8, GTPBP6, RBM28, ZNF444, CCDC112, SLC27A1, HLA-C, HMGN4, SLC43A3, VPS54, KPNB1, UBR4, FBXO30, ZC3H15, PTPRZ1, FKBP15, SLC22A11, INVS, TUBA1B, STAT6, PIGC,
PGD, KCNH8, REV1, PTGER2, TSEN2, TLK2, SFXN3, FBH1, TMEM223, VSIG10L, TLK1, MKLN1, MRM3, RAVER2, MTAP, NUFIP1, HNRNPD, LYPD3, AP3B2, RUMY2, NDUFB1, DLX3, RALGAPB, ZFP37, POLR2F,
TUBGCP5, AHCTF1, PBX2, OTULIN, PSTK, MED31, ZNF534, PXK, TBCB, PLK4, B4GALT1, BSN, SETX, LAMB3, ZC3H11A, RNF145, PLA2G4B, ADD1, USP9X, TRIP4, HAUS5, MCCC1, CDA, PDRG1, LHFPL5,
DZANK1, EVL, ST8SIA6, GTF3C4, CRYZL1, CLCN2, ZNF280C, SP110, JAK2, SERPINA3, ADCY1, TOP1, MAP2, DCAKD, LCA5, NHLRC1, RPL23A, SFXN4, NDUFB9, UQCC6, FYRD1, GNA11, RAB33A, USF2, SLC25A1,
NME1, CBLL1, RSL24D1, C2orf81, GLIS1, HMGB1, OSR2, RC3H2, JUP, PANX1, ATP6V1D, CDKN2B, MAX, ATP23, ACTR3C, ARL11, CEP192, GNG4, CRYZ, KIF20A, NIT2, ATP2C2, SLC30A6, ZNF212, ITGA3,
CENPM, PSCA, TCN2, LEMD2, IDH3B, MUC2, SYNE1, IFIT1, PNPLA8, STYK1, SHKBP1, MKNK2, UTP23, ABLIM3, SLC12A4, LRRCC1, HSPH1, MCTP1, ZNF775, CACTIN, ANGEL2, CFDP1, MTARC2, FAM184A, RGP1,
CBX2, PPM1L, TZMP1, RB1CC1, RECQL5, DTD2, CAB39, LMNB2, CAPN2, NACA, MISO1, MAP3K11, REXO2, RFC3, ZFP82, TMEM129, IGF1R, NFATC2IP, ATP6V1C1, ANKUB1, TUBB4B, PHLDB2, ZRANB2, NUP35, YPEL2,
C8orf88, ZNF30, IL24, PMPCA, DYRK4, ECH1, PIMREG, HPS6, NFATC4, TMEM138, RBM17, SMCHD1, PRDM16, OGA, RPS27A, TMEM161A, CCDC122, NR2F2, RPL32, GPR35, SLC36A1, IGHM, NFKBIA, SYPL2, UCHL1,
RNF39, CSF2RA, EVI5L, CAPN14, NME6, SLC38A2, KCNQ2, CARS1, TCAF2C, SHE, ZNF148, TTC9B, CCDC86, ATR, GNPTAB, XBP1, CCZ1, SFMBT1, MINPP1, ADIPOR1, ARL15, XKR9, GRB10, TXNL4A, RNF32,
SLC48A1, DUSP11, TNF, PACC1, CYP4A11, RNF168, RPS3A, CKLF-CMTM1, WDR25, RC3H1, NOC3L, LRSAM1, TCEA2, NOP10, FLVCR2, ANKRD53, PCGF6, UBALD1, SNX14, RNF38, ALG10, RNASEK, GALK1, ERAL1, CACNA2D4,
CLTC, PHF10, SUCLA2, FAM204A, FAM107B, MOCS3, MEGF9, UBR5, ITGAV, DNER, MYO1G, KLLN, RNF135, NUP155, PRDM4, TBR1, GPAM, ICA1L, AP4E1, ERRFI1, CARNMT1, SLC37A3, UBE2Q2, IQCE, PLEKHG4B,
LRIG2, TMEM128, CDH13, FAM53C, RNF146, SLC12A9, DNM2, PTRHD1, PPP2CA, ST13, RPL14, RFX2, PEX19, EDC4, HPS1, DST, TESMIN, OOEP, CD6, COPB1, MAP1S, EXPH5, ZNF527, ENTPD3, GET1,
ZEB2, LBR, WNT1, FA2H, DOP1A, DDIAS, CELSR3, AKR1A1, IFT38, IL13RA1, SOX13, ROBO1, LGALSL, DGAT2, PPCS, PIK3CA, CSTPP1, ZNF428, SDK1, IFT81, EEF1AKMT4-ECE2, ATP6V1E1, ELOB, ELK1, CEP164,
CEBPZOS, KCTD15, DCP1A, SLC7A2, SLIRP-OT1, YBX3, PTPN6, NCAPH, LRIF1, CBX6, PCIF1, PELO, PPP2R1A, GPR85, PPP3CC, SIM2, ADARB1, MAP3K12, UBE2QL1, UEVLD, CDK1, TMEM267, GLS, VEZF1, PPT1,
ADGRE2, COMMD8, ERLIN2, FUZ, ESYT3, FBXW11, RBM45, CSE1L, ZNF26, CCNG2, MVB12B, ZNF430, MAN1A1, DSTYK, CISD1, F11R, ZNF551, CCDC22, TTC31, RNF26, ATP6V1G2, PRLR, MEIS1, PFDN4, ADSS1,
UTRN, TET3, AGPAT5, ATP11B, YBX1, UBL5, TAL1, SCPEP1, CCL15, SEC61G, GLO1, ITGB2, CHD4, CCDC28A, RMP64, PNKD, KIF2C, NTPCR, ATP1B3, TROAP, FBXO17, IL5, UNC79, PPP2R2A, CACNA1G,
CC2D1A, DOLK, VASN, VMA22, ZNF566, C4BPB, CD300A, ASPSCR1, CDR2L, HDAC8, PPP6C, RREB1, VWA1, PLEK, ZNF316, VARS2, GALT, ME1, SUFU, SYNCRIP, TRIM71, USP42, DIS3L, PRRC2B, SPTAN1,
ZNF248, DCUN1D4, ZIC2, SLC45A4, SPRYD4, CHTF18, MLH1, NUP133, ITM2B, PRR14, EXOSC6, FEN1, PICK1, INPP5E, THOC1, SCYGR1, AKR7A2, ZNF768, PRICKLE1, FAM120A, CFAP74, POLR2E, RENBP, CYB5R5, ZNF83,
GSDMD, CDC20B, SEMA7A, NINL, LUC7L, TYW3, PLOD1, NQO2, KANSL1L, PAXBP1, NPPB, TUBA1C, GADD45A, TTC27, ZNF473, RAB20, RFX7, KCNIP3, RFWD3, CNOT3, CCDC77, RAB39A, RIPK4, TEKT3, CCDC174,
LARP1, CCL27, TMEM253, PC, SYT5, RRAS2, EVPLL, LGMN, ID3, TMBIM1, GTF3A, ZP3, CNOT4, PPEF1, MORN1, GPR63, NSMCE2, SLC7A6OS, ZNF740, RPS14, ISM1, ARRDC4, GAK, AREL1, TTC21A,
SLC37A2, MPHOSPH9, ZNF75D, HMGA1, NAPB, CFAP36, PSMA4, L3HYPDH, ZNHIT1, UPP2, FUT8, TRAJ27, CSGALNACT1, PAGR1, TAF9, RAI1, NUP62, WBP2NL, FILIP1L, ZFAND6, ZNF721, PRR29, SKIL, GTF2H5, SLC61A1,
CEP55, EFNA4, REL, RPEL1, DPP8, CCDC28A-AS1, DHX34, ADPRM, TNRC18, MIF, UBE2H, TAF4, HGSNAT, LLGL2, RCC2, CLPP, CWC25, RRP12, ZNF556, CELF4, FDX2, COG7, POLR3B, DENR, PAXIP1,
TTC5, PROM2, GLG1, TRAJ28, VPS36, DCP1B, CPT1C, CHRM1, PSAP, ZNF704, C22orf39, SPRED3, MTOR, STBD1, EIF2B2, EXO1, PIK3R5, FAM187A, SNX1, ATP6V0A2, NUDT8, PPP1R3F, MMP24OS, TIGD6, PLEKHA6,
RSPH3, STEAP2, CDYL2, CCNE2, ST6GAL1, SLC25A3, ZFHX2, AGL, RNF151, VRK1, SLC36A4, MGLL, MND1, TARBP1, ERGIC3, KCNH1, MMUT, HNRNPA3, NDUFA9, COL8A2, PVALB, DTWD1, CC2D2B, RHBDD1, FZD1,
GPR158, SGTA, POM121C, FOSL1, GRK2, EIF3B, CD59, TGFB1, RAB31, FXN, ATRN, NCOA4, FCHO2, MAN1A2, DLGAP5, ZNF18, INTS2, KATNB1, TRAJ45, C22orf46P, EP400P1, FBXO38, PHTF2, BAD, H2AC12,
ENTPD2, SPTB, PHF1, LETM1, SPEG, PPIL2, ST3GAL6, PLRG1, UBQLN1, BCAS4, FBXL12, HSPA1B, CHST12, ZFYVE16, PYCR3, ZNF394, FOXO1, IDH2, UBAP2, ICAM4, TSEN34, UBE2V2, USP6NL, TLCD4-RWDD3, FLT3LG,
HOXA5, EIF5B, MRTO4, ZNF703, ZNF501, KRT80, CCNG1, PTGER4, PRPF18, ITGB5, BCAT1, MYL6B, KIDINS220, PEDS1-UBE2V1, HMGXB3, XRN2, GNAZ, GNA12, BIVM-ERCC5, TBX2, GYPC, XRCC2, ZNF862, ZDHHC20, AMOTL2,
FAM229B, CCZ1B, RLIM, ENO1, KRT10-AS1, SCAMP3, EGLN2, MYO15B, RPL22L1, IKBIP, ITPKC, MIMS1, ATP5MJ, NRM, RMDN3, MSI2, PLK1, ZNF334, ARHGAP24, CELF5, DPY19L3, F3, H2AC11, PRKAR2A, SPRED2,
ACTR1B, COBLL1, LAPTM5, WDFY1, SFXN1, MTFR2, LEPROT, TCAP, RFFL, SBF2, MANSC1, ITGAL, SF3B3, COPS6, PASK, SOS2, PEX6, TMA7, SPIN1, SCAND1, ADAM8, TIGD2, HYPK, LUZP1, RPS6KA5,
SDHD, MPIG6B, RABGGTA, MIEF1, NDUFS7, TMC6, MPZL1, DBN1, GEMIN2, TRIM21, SOCS7, RHOBTB1, ZNF354C, DEMA1, ENKUR, C8orf44, IGF2R, USF1, IGFLR1, BAHD1, BOLA1, WASF1, NUP107, TPRN, RAB6A,
TCERG1, TRPM2, NPC1, STXBP6, POLB, GCAT, SFRP4, SPATA24, HSD11B1L, PDE5A, THBS1, C8A, PNPO, SYBU, POP4, RAB40C, NUP188, ZNF32, SERTAD1, RPP40, PLSCR2, CASTOR3P, YBEY, GINS3, TMEM156,
LIAS, MAPK7, HOXD11, GYG1, PIK3C2B, RANGAP1, RPL10, TCEANC2, PUS10, FBXL8, PTK6, MAP7D3, USP49, CD2BP2, C8orf76, NECAB3, FAF2, HYDIN, RPL11, COMTD1, EXOSC5, EFCAB13, GMIP, NDUFA10, UBE2Q1,
FMNL2, ERN1, TMEM217, ZCCHC14, NR2C1, RAD1, GALR2, RHBDD3, TM9SF1, MARK2, DHX37, TMEM60, TECR, NCEH1, PPIL1, ZFP90, SORT1, ABCB10, DPM2, DQX1, TRMT10A, LMF2, IFT56, EMC9, SYCE3,
LCORL, SLC26A6, PUS1, UQCRC1, USP38, BAZ1B, OSBP2, SEPTIN1, RASSF5, HNRNPM, LRRC8C, CDK17, PRDX2, LRATD1, RAB32, SUCLG1, ZNF136, RAB11FIP1, FGG, HBP1, GATA5, SSTR5, LSM2, DAD1, NCAM2,
TAF12, TCTN3, PPM1M, MYO6, STARD10, SMTNL2, SLC16A13, FHIP1A, DCPS, EEF2, OST4, INTS4, NF1, RPAP2, BAX, IPO7, ZNF205, FAM114A2, RPS19, KCNN2, SLC22A23, DHX8, DDX23, ETFRF1, ELL,
CD276, SEC16B, SLC20A1, MAP3K4, TIMP3, ZNF81, COA4, TSLIG1, LARP7, STX6, NUDCD3, COG5, EPB41L5, ANTXR1, LTBP2, C8orf33, GOLGA8B, AGTRAP, TGIF2-RAB5IF, TOM1, SELENOM, OAZ2, SIRT2, CCL16, COQ5,
CYBRD1, MTREX, CYP26A1, MYO1D, SNRPN, DMWD, SAFB, ZNF843, DESI1, NAA40, TUBA1A, AGPAT4, RALBP1, PLEKHM3, ZMYND15, SOX17, ANP32A, MRC2, PLP2, ZNF20, GLDC, CHST6, TSHZ1, USP34, OGDHL,
RPAIN, HEXIM2, SH3PXD2A, CARM1, POGLUT2, BAMBI, MAP2K2, NUDT9, KANK2, THBS4, IQGAP1, TERF2, C19orf44, ATP13A1, LYSMD4, ZNF646, SLC25A13, ANKRA2, CLDN6, ARHGEF16, SNX13, PIK3R2, GPR3, RPL3L, PIGZ,
MRPL19, DPH2, TMPO, H2AJ, EIF2A, SYT8, FADS1, ST3GAL1, PSMD1, XYLB, GGCX, VPS50, KRT18, AIPL1, PAQR3, DOCK8, ZNF878, UTP4, UBL4A, EIF1AY, RALY, AGPAT3, PCSK7, FOXL2NB, TRMT2A,
AKAIN1, UMAD1, NDUFS2, NAMPT, MYLIP, IARS1, ARHGAP26, COA5, BAG1, SETD9, DUSP19, DDX46, PRMT5, LCOR, TMEM150B, DCAF8, KHDC1, UBE2D4, SERPINF2, ITGA7, MAU2, SPMIP8, AGPAT2, STC1, EIF2B5,
RXFP3, BIRC5, MLLT10, MED16, OPRL1, SMIM20, HSD17B10, AIP, TSTD3P, COG8, ZPR1, GABBR1, ZSWIM9, NAV2, PSMD11, TCOF1, MAPK11, ZNF219, CNNM2, RAB11FIP3, GANAB, COX7B, SRF, C12orf76, ZNF502,
NAA15, SMARCE1, LRRC14B, PPP1R3C, RPS6KB2, SEC23IP, LDLR, CDKN1A, C3orf36, DDX39B, TNFAIP3, LCK, UBE2D3, FANCE, CEP83, EOLA2, NFIC, RAB21, SUV39H1, CYGB, TM7SF3, ZZEF1, CAGE1, SELENOW, USB1,
HES4, CPED1, BDP1, DAGLA, TREX2, CARD9, CHEK2, RAD51AP2, MCM6, TMEM45A, FCHSD1, ASH1L, CMTM6, NOP16, RNF141, COPZ1, RIPK1, INF2, BACE1, MYO19, MZF1, IBA57, AXL, USP40, ZFYVE1,
LRRN1, TRIM24, EXOSC3, RNF167, ZBTB34, TIMM13, METTL25, AIDA, ZNF408, MAFG, TMEM204, CPVL, GNPNAT1, TLL1, SNX21, TRIB1, SCAF4, RAG1, TPT1, RPP21, SLURP1, OCEL1, TIAL1, HERC5, CASP9,
ZNF24, NRGN, DHRS13, ACBD6, CCDC102B, RPL28, AHCY, FOLR3, GTPBP3, GTF2H1, NOL4, MIB2, ZMAT5, CHN1, PCLO, MTMR9, GRPEL1, TRIM68, SYTL3, MSRB3, TSPAN1, RPL36AL, GPATCH3, ANKRD36, EXO5,
TCIRG1, METTL22, CCDC85A, KIF14, ERCC4, BROX, SNURF, EWSR1, NFX1, THUMPD2, FCRLA, CSRP1, NUP210, LRRC75B, PPP1R12A, TBC1D30, EXOC6B, NANOS3, LZTR1, ABHD14B, TNS2, HOXA3, TWNK, RAC1, ZWINT,
POU2F1, MTIF2, TRIM32, SNIP1, PROSER2, RPL27, SLC17A9, YEATS4, NUCB2, YJU2, RIBC1, TAF4B, ARHGEF7, AP3S2, TRIM69, GPR19, AMZ2, FBXO16, ROGDI, CUX1, C1orf50, ALAD, TMLHE, UBIAD1, VPS39,
EID2, ZNF891, TXNDC9, PSMB6, PJVK, TRIO, IL17RD, C11orf96, LPIN3, TAF2, GPNMB, R3HDM2, KDM6A, SLCO2B1, RAP1A, S100P, QPCTL, NUAK2, SLC12A1, SLC35E1, AZI2, IFRD2, GAN, RBMXL1, NSDHL,
GTF2B, UBE2N, CIAPIN1, FAM20B, TSFM, SPIRE2, SPRY4, ZNF821, ZNF568, WDR76, ATE1, ZNF407, DGCR8, UBE2J1, KDM5A, ZNF790, PKP2, SLC25A44, CRISPLD2, NAP1L5, MEIOSIN, GSS, TAMALIN, DDRGK1, HS1BP3,
PPP1R7, FMNL3, MRPL13, PAFAH1B3, BBS1, ZNF177, SFR1, JPH1, HDAC1, DFFB, C1orf52, SORBS3, LRWD1, LY75, SMAD3, SPPL2B, PTMS, SLC7A8, BMPR1A, RPS3, AK9, H2BC21, NOG, GNB1, HILPDA,
GOLGA2, SYNE2, SRP54, FKBP14, BATF3, ID1, MTTP, DVL2, KDM5B, RSBN1L, CORO2A, SSX2IP, AKR1C1, TCFL5, BMF, MATCAP1, PPP6R1, MCF2L, MPPE1, BLTP3B, FBXO4, IMPA1, LSM7, MCM7, TIGD4,
ANO6, HTR7, UAP1, GPATCH2L, ARMCX4, DPP3, RFESD, DLST, TMX1, LAS1L, KCNK6, CDC42BPA, RSF1, TLR1, ANKRD36C, ZNF503, RIMKLB, POLE3, ZNF576, FNDC8, HCRTR1, CREB5, SBF1, CUEDC2, IL17D,
CP, TPCN2, SH2D4B, INPP5B, CHRNA1, E2F4, ZNF844, ELOA, SCIMP, ACAP2, DDX19A, NAPEPLD, CACNA1H, TTC19, MTCH1, ETS2, RGS9, ZNF709, PKIG, PNP, DDR1, PAFAH1B2, RLF, UQCC2, AAK1,
PFN1, GJC3, GPAA1, RALGAPA1, EPB41L4A, FAR1, ZNF696, GPHA2, KCTD1, EIF2S3, ITFG2, TRMT44, FRAT2, GIMAP2, MAPKAPK5, APEX1, NADK2, FLVCR1, MXI1, PSMC1, ZBED4, NDUFAF6, ADCY3, BFAR, UMODL1,
TAPBPL, DELE1, MED13, ALG2, USP5, SELENOH, IGFBP1, ZNF710, TSC22D2, CNPPD1, CCNL2, C14orf39, RUFY3, GUCA2A, WBP1, PPP1R13B, TRMU, NINJ1, BCKDHB, MDM4, MLLT1, LAMA5, PARP14, SFXN2, RCSD1,
GARRE1, TESC, NUMBL, SETBP1, MTMR2, PAWR, NPM3, ADSL, SCAI, CFD, SLC39A9, C5orf24, TAF1B, MMP11, UPF1, POLE4, ATAD1, LDHAL6A, PJA1, ZNF106, GREB1, ZSWIM6, KCNT2, IFFO1, ADCK1,
DRC1, IPMK, MSX1, FOXJ1, MFSD12, EFR3B, WDR38, WNT2B, HERPUD2, ATG2B, KANSL2, EMC8, MRPS25, CDCA2, SYP, KIN, ZNF589, SPSB1, RBM48, ASPG, DNAJC1, CFAP69, SLC26A2, MGRN1, CIRSR,
ARHGEF11, PCSK9, HESX1, HYOU1, ACAD8, MAN1C1, FOXO3, NUDT16L1, NOL7, ROPN1L, CASP2, ATP6V1G2-DDX39B, IRS1, PARD6B, VPS35, MICU3, CCR1, TLCD5, EIF3K, ECI2, KIFC3, SNX18, NR2F1, SAYSD1, CSNK1G2,
IMMT, ABHD13, RBL2, TMEM120B, CAPN12, DNAJC2, CHIC1, PTGFRN, INPP5F, PABPC4, TGM2, TAPBP, KAT6A, VPS13C, TMEM150A, AOPEP, GPRIN1, NONO, B3GNT3, ATOSA, DDX10, MDGA1, NPAT, ATG7, C19orf73,
ADAMTS5, CSGALNACT2, BLMH, CCNE1, FUS, DOCK10, PDF, MLLT3, MDP1, C17orf75, FTCD, TMEM237, TOE1, STXBP2, DLEU1, PLCXD1, RNF14, ADAM22, GRWD1, POP7, TTLL13, PDE11A, ARL8A, BNIP3, MED1,
MED17, GOLIM4, CDK5RAP2, TRAIP, PTOV1, ATP8B2, PTP4A3, CYP4V2, COX5A, ANKAR, P3H1, ZBTB6, SNRPG, CFAP96, FMNL1, CTSD, CPD, AMD1, THAP4, TBK1, ZNF221, NOCT, KLC4, ERI3, ZNF530,
NWD2, TRAF3IP2, SEC24D, FTO, PNPLA1, CA2, CPNE3, CORO1C, SEMA4C, LBX2, GNAI3, DPH5, DNAJC16, LRFN5, BNC2, AP1G2, PHF21B, PWWP2B, POLD4, VCPKMT, TXNDC16, JPH2, CFAP263, IGHE, DDIT4,
SIRT1, RELCH, TOR1B, CUTC, BET1, DONSON, URB2, C1QL1, ZC3HC1, ZDHHC3, ADGRE3, SLC25A46, ZIM2, DAZAP1, IFT140, EMC10, FBXO24, BTAF1, ACYP2, GNAL, HLCS, DOCK11, KLHDC10, CEP19, PRKCD,
BBS4, RAPH1, NSFL1C, IER3IP1, CNPY4, PREP, HOXB9, RANGRF, HERC6, DNAJC14, SSB, FRG1, LLPH, CCDC24, MID1, TBCK, DORIP1, MAP3K2, GCLM, ALDOA, REEP4, DDX42, EME1, PDE4C, STIL,
CTBP2, XKR5, TXLNA, NDRG2, NKRF, CYBC1, ENOX1, IL17RC, BTBD2, LAMB2, C9orf78, ENAH, DNMT3A, MLLT6, TMEM52, VPS52, TCF12, RETREG2, KMT5C, FASN, TPX2, OCRL, TOMM20L, TRAPPC9, EFNB2,
UBE3C, CENPS-CORT, MID1IP1, PRKAB1, UBL7, CPNE4, SLC25A25, WTAP, TSPYL4, ZKSCAN1, PPIL3, SNX33, ZNF641, PTGS2, CACHD1, THAP11, VTA1, CTCF, GTPBP10, NUP153, ADPGK, GJA1, DDX60, TRAPPC1, CAV1,
FDFT1, ARL6IP6, AFG2B, TACC1, SLC26A5, PLAU, SELPLG, MYBPC2, RPS19BP1, ATXN7L3, DNAAF11, IL6, CNOT6L, TRIM28, ISCU, APOOL, GABRQ, SSU72, MBD1, NPAS1, SRRM1, RPL17-C18orf32, PRODH2, TAB3, ETS1,
NRXN2, DPM3, PTP4A1, LRFN2, MAP2K4, ANLN, PIK3C3, EBNA1BP2, SP4, LPAR6, NCF4, ODR4, AAMP, TOB1, MCM8, ADO, NEXN, CASP6, NRG3, RAB27A, DDX1, ECPAS, GPSM3, DUSP13B, TMEM263,
MRPS17, UTP14A, GRHL1, CASZ1, STUM, G6PD, PAIP2B, GEN1, LRP10, RPL3, WDR73, DPH6, TRIR, OR51B5, TTYH2, ZSCAN5A, BRINP2, RABEP1, EPN3, MARCHF8, TNK2, CALD1, JADE2, CHMP3, ATP6V1H,
SLC2A8, CCDC107, SH3PXD2B, PTPDC1, WDR41, TRAPPC4, C16orf95, ZNF706, SAPCD2, SYF2, CEP70, KCNC4, GAD1, FRY, SOAT1, IWS1, IPO8, HCLS1, CLCN5, COPB2, NR1H2, TRAF6, AP3D1, MIX23, C9orf43,
RSL1D1, LGR4, EPHX3, CEP112, TMEM256-PLSCR3, PQBP1, PEX10, SLC16A1, WDR36, PA2G4, DOCK6, GPX2, DIAPH1, CTTN, FBRSL1, MERTK, TOMM6, DNAJC18, WDR75, ITGB1BP1, ARID5B, SDAD1, BCR, MACIR, BBX,
NHSL1, MEX3B, CAMSAP2, ZNF837, SEMA3B, XRRA1, PUS7L, CA9, CPEB4, KLHL35, HSPG2, SANBR, PLEKHG4, ANKMY2, RPL8, MTFP1, PEX3, SRRM3, PITX1, SBK1, PTPN18, ATF3, PCDHGA11, PSMD2, IK,
MSH2, ABRAXAS2, FRMD8, PHF19, CHM, TUBD1, PIK3CD, OMA1, RPRD2, NFATC3, SIPA1L3, FOXC2, CYB5D2, CHCHD4, ZNF385A, EMC1, GLYR1, B3GNT5, FBXL16, ATXN1L, PFKP, ZNF426, TRPV2, CNTFR, TEP1,
PDGFB, CAMK2D, NGLY1, MIIP, UBE2M, TMED4, NOXA1, MAP1B, DNAJC27, TNNI3K, CKAP2, PCYT2, TEFM, TMEM184A, ARID2, ZBP1, MROH6, LACC1, H2AZ1, ZNF688, NT5DC2, ZFP14, PRKD2, B4GALT5, OLA1,
CCNL1, POGK, COPG1, TRIM54, NIPAL2, DLG1, FBXL17, MTF1, GPALPP1, ITGA1, NTAQ1, MORN2, COA1, FSCN1, HNRNPA2B1, KLF4, ARMC1, SLC18B1, ARSG, TLNRD1, C1orf226, SLC12A2, ZSCAN25, RAET1G, GOLM2,
MNS1, GEMIN4, NSMCE4A, PSME4, WRNIP1, EIF3J, ARHGAP30, ARHGEF19, TPM3, EDAR, ZCRB1, PHYH, TRAF5, STAT1, ANKRD49, UPB1, ZNF613, SDC1, CD274, ASB2, SEMA6D, TMEM200B, DLD, RAB25, DHX30,
ABRACL, RPS23, COX16, GUCD1, NBEAL1, RCOR2, MAP2K3, SOS1, WDR74, PLEKHG2, EIF1AX, SDR39U1, FGF11, PIEZO2, BIRC3, PGM3, MTFR1, LEPROTL1, SCAF11, PRRC2A, MPLKIP, OAZ3, TATDN1, RAB43, SLC25A20,
KIF5C, TMEM258, TRMT10C, HEBP1, HBQ1, NPRL3, MICOS10, RELL1, FN1, PDCD5, FERMT1, ZNF236, NDUFA11, FCSK, C2CD2, SPNS1, MGA, C6orf47, CAPRIN2, SUPV3L1, ZCCHC2, PHYHIP, SARS1, NCBP2AS2, HSH2D,
INAFM1, FOXO6, TMED3, PPP1R3D, SNRPD3, SNRNP25, PRKCQ, KLHDC9, PPP1R11, ABCB7, RSRP1, INPP5A, KIAA0319L, VPS26B, ZNF585A, ZNF35, OXTR, PDAP1, TACO1, IFT22, SAFB2, HPRT1, ANKRD16, MEIOC, CCDC14,
ECI1, ZNF513, METTL18, SF3A1, PLLP, TM9SF2, CRNKL1, POLR2M, SRSF1, CREB3, FOXP4, PCCA, SMURF2, HLTF, NFYA, FMO4, NR4A3, ZNF132, WBP4, GMPPB, SWI5, RPRD1A, DKC1, ZNF595, CA11,
LETM2, FAM161A, ARHGEF4, BCL2L2, MACO1, ESCO1, OSTC, SLC25A38, FHAD1, PLEKHG3, BBOF1, CALM3, PHC3, MMP23B, MBOAT1, PBXIP1, ARFGEF1, LTB4R2, CBX7, DRAP1, TLE2, SMAD4, ARHGAP18, MCM3, ATP5PD,
GDAP2, KLHL6, ACTRT3, U2AF1L4, IFI44L, IFT88, IGBP1, PGGHG, AGMAT, PRR3, PRMT3, ISL2, RAD52, CISD2, UHRF2, CARF, ZMAT2, SEC22B, SF3B5, PPP1CC, ATP13A3, PKD2, DLAT, LMAN1L, ZC3H10,
SLC35A1, LRCH3, NDUFB6, INTS7, PPID, PNO1, ETFBKMT, AURKA, MAP3K10, ATPSCKMT, TTC33, ERC1, USP30, KDF1, FGA, TMEM106C, GTF2E1, ITPR1, TRIM22, DNAL1, KLHL12, ATP6V1E2, CCDC78, ACAT2, EIF4E

Transcription factor: GTF2F1 (general transcription factor IIF subunit 1)
